HDR through Single Strand Annealing (SSA)
Homo sapiens, miEAA, miRPathDB Reactome mature

microRNAs (5):
hsa-miR-192-5p hsa-miR-193b-3p hsa-miR-215-5p hsa-miR-544b hsa-miR-99b-3p
